Organism: Homo sapiens
Source: GenCC gene-disease validity submissions

Genes (1):
- KAT6B (lysine acetyltransferase 6B): definitive (autosomal dominant, ClinGen) PMID:10821753 PMID:17079664; strong (autosomal dominant, PanelApp Australia) PMID:22715153 PMID:32424177

Disease: KAT6B-related multiple congenital anomalies syndrome
Identifier: MONDO:0036042
